SPOCK2 (Homo sapiens): relations recorded in curated interaction databases

SPOCK2 interacts with COL14A1 (BioGRID) [PMID 33961781]; DNAJC7 (BIND) [PMID 11573955]; DSCR9 (IntAct) [PMID 35914814]; EME1 (BioGRID) [PMID 33961781]; ENKD1 (IntAct) [PMID 32296183]; PLXNB3 (IntAct/BioGRID/HPRD) [PMID 12421765]; POP4 (BioGRID) [PMID 33961781]; RAD23A (BioGRID) [PMID 19292762]; RIGI (BioGRID) [PMID 32513696]; RPA2 (BIND) [PMID 15897895]; RPL23 (BioGRID) [PMID 33961781]; RPS14 (BioGRID) [PMID 33961781]; RPS27A (BioGRID) [PMID 30021884]; SENP5 (BioGRID) [PMID 33961781]; SLC25A14 (BioGRID) [PMID 33961781]; SLC25A16 (BioGRID) [PMID 33961781]; SPOCK3 (BioGRID/HPRD) [PMID 12810672]; TES (HPRD) [PMID 12810672]; TEX15 (BioGRID) [PMID 33961781]; TPRKB (BioGRID) [PMID 33961781]; UBA52 (IntAct/BioGRID) [PMID 30021884]; UBB (BioGRID) [PMID 30021884]; UBC (BioGRID) [PMID 30021884]; UXS1 (BioGRID) [PMID 33961781]; VPS4B (BioGRID) [PMID 33961781].
SPOCK2 interacts with ZNF146 (BioGRID) [PMID 33961781].